# protein tyrosine phosphatase activator activity

Organism: Danio rerio
Source: Gene Ontology annotations
Aspect: molecular function
Evidence codes: IBA biological aspect of ancestor

Binds to and increases the activity of a phosphotyrosine phosphatase, an enzyme which catalyzes of the removal of a phosphate group from a tyrosyl phenolic group of a protein.

Genes annotated directly (1):
- ptpa (protein phosphatase 2 phosphatase activator): enables, IBA

Identifier: GO:0008160
Parent terms: is a protein phosphatase activator activity
